Transcription factor: SRCAP (Snf2 related CREBBP activator protein)
Species: Homo sapiens
Database: ChEA3 tissue library, upper GI
Content: genes co-expressed with the factor in samples of this tissue

Co-expressed genes (300):
RUSF1, ZC3H7B, SRRM2, ARHGEF11, EEF2, GCN1, RAPGEF1, DLST, KMT2D, RAI1, PPAN-P2RY11, EIF4G1, PRRC2A, SLC39A14, RP11-274B21.4, PLEC, CCDC71, PCNX3, LAMA5, MTSS2, NHSL3, MICALL1, ITPR3, POM121, TRRAP,
RP13-39P12.2, GANAB, SEC16A, ARFGEF2, CDC42BPB, UBR4, HCFC1, ATP2A2, ANKRD52, CNOT1, CLUH, RP11-504G3.4, ZNF768, GPR75, TP53TG5, KIF1C, FASN, DIAPH1, POLR2A, HDLBP, MPRIP, DOCK5, TRAPPC10, AC112229.1, DLG5,
PKDREJ, ATN1, P4HB, SLC25A5P1, TAOK2, SREBF2, HUWE1, PLXNB2, ITGB4, ACTN4, SMG5, ABCC1, MINK1, IGLV5-52, FBXL19, HELZ2, PRPS1P2, PI4KA, GTF2I, UBQLN1, PRPF8, U2AF2, AGRN, MFN2, DYNC1H1,
ABCA2, HSFX1, LRRN4, SEPTIN9, ACTG1P20, BIVM-ERCC5, APH1A, IQGAP1, ANAPC2, EIF4G2, SRC, CEP170B, MTOR, RAVER1, ENTPD6, PSKH1, NUTM2G, ATP1A1, LGALS3BP, RPS6KA4, ILRUN, PLEKHA7, STEAP3, SENP3, DAB2IP,
MST1R, STAT6, PRRC2B, NUDT4B, NUDT4P2, SLC38A1, NACC1, SPR, LMNA, RPTOR, NUP188, MYBBP1A, FKBP8, IRAK1, TET3, SACK1H, KDM2A, ITPRID2, PACSIN2, ATXN2L, RP11-529F4.1, HIRA, UGT1A3, RP4-730K3.3, CS,
KCNN4, TSSK6, EXOC7, USP32P3, NUP210, PCNPP1, ADAR, CNOT12, EHBP1L1, CDC42BPG, FURIN, TEKTIP1, BLTP2, RNF213, ITGA6, RP11-343C2.11, TVP23C-CDRT4, ARHGEF34P, PTPRF, UBE3C, MYH9, TDRD7, PITRM1, LRP5, SCRIB,
NDOR1, ESRRA, HNRNPA1P49, GTF2IP4, MYO1E, KRT18P63, ATRN, KRT8P3, NCOR2, CANX, INTS1, PARP10, LRPPRC, CAPN1, BCR, EPB41L1, AC090945.1, HYOU1, SLC7A8, EIF3C, FAM53A, CABIN1, RCC2, FBXW5, KDM5D,
DHCR24, SLC38A10, TEX261, EPN1, NGEF, LARP1, TSSK5P, C11orf42, CELSR2, SENP3-EIF4A1, GPT2, PTPN11, RP11-835E18.4, UGT1A2P, RPS2P5, DDX5, AEN, DGKZ, SPTAN1, TMEM259, RP11-1212A22.1, CCAR2, PRPF19, CENPB, SEC61A1,
NDST1, PXN, AMBRA1, CRYZP1, AHCY, ZNF572, PLXNA1, NBEAL2, RP11-486B10.4, KIF13B, RP11-577H5.5, TNRC18, UBQLN4P1, AP2B1, MROH6, DPP7, UGT1A6, TUBBP10, ENTPD7, EIF3B, TAP2, RAB11FIP1P1, JAG1, RP11-958N24.1, AC011290.5,
CHD8, MSN, PLXNB1, APP, UNC13B, SF3B3, ISY1-RAB43, NECAB2, RP11-262H14.5, KIAA1671, RANGAP1, TTLL12, AKT1, SNRNP200, SKI, MMP14, LMTK2, IARS1, MT-CO1, IARS2, ATP5MF-PTCD1, AC064850.4, RNPEPL1, ALDOA, RP4-669L17.8,
CORO1C, YWHAEP5, GSR, SBNO2, CLPB, UPF1, RP11-598P20.3, STARD7, GBF1, RP11-488L18.4, DOT1L, CAPN2, TBC1D2, ALG1L6P, GLUD1, YWHAG, DDR1, RP11-603B24.2, VPS13D, MLNR, NSMF, HTT, ACIN1, ACACA, HNRNPA1P35,
TMX2P1, B4GALNT3, LAMC1, AP1B1, ABHD16B, IGF2R, SPTLC1, LMNB1, ELF4, COBLL1, USP5, RP11-5A19.5, HERC2, KCNJ5-AS1, PPP3R1, TMEM250, CYP2F2P, PRKDC, FLII, ACTBP14, HMGN4, POLR1A, GRHL2, NPLOC4, NSUN2
